# nuclear envelope

Organism: Macaca mulatta
Source: Gene Ontology annotations
Aspect: cellular component
Evidence codes: IBA biological aspect of ancestor; IEA electronic annotation; ISS sequence or structural similarity

The double lipid bilayer that encloses the nucleus, separating its contents from the cytoplasm. It consists of an inner and outer nuclear membrane, with an intermembrane space (20-40 nm wide, also called the perinuclear space) between them. The envelope is supported by the nuclear lamina and contains nuclear pore complexes, which regulate molecular transport.

Genes annotated directly (15):
- ALOX5AP (arachidonate 5-lipoxygenase activating protein): is active in, IBA | located in, IEA; ISS
- ATR (ATR serine/threonine kinase): located in, IEA | is active in, IEA
- FXR1 (FMR1 autosomal homolog 1): is active in, IEA
- GLE1 (GLE1 RNA export mediator): part of, IEA
- GPER1 (G protein-coupled estrogen receptor 1): located in, IEA; ISS
- INSR (insulin receptor): colocalizes with, IEA
- LEMD2 (LEM domain nuclear envelope protein 2): located in, IEA | is active in, IBA | colocalizes with, IEA
- LMNB1 (lamin B1): colocalizes with, IEA | located in, IEA
- MAD1L1 (mitotic arrest deficient 1 like 1): located in, IEA | is active in, IBA | colocalizes with, IEA
- MTOR (mechanistic target of rapamycin kinase): part of, IEA
- NRM (nurim): located in, IEA; ISS
- NUP42 (nucleoporin 42): colocalizes with, IBA; IEA
- OTULINL (OTU deubiquitinase with linear linkage specificity like): colocalizes with, IEA
- RANBP2 (RAN binding protein 2): part of, IEA
- TYRO3 (TYRO3 protein tyrosine kinase): located in, ISS

Genes annotated directly: located in, IEA (109):
AAAS ABCF1 AGPAT3 AGPAT5 AHCTF1 AKAP6 ANXA11 ANXA7 ATRAID BANF1 BICD2 BNIP1 BROX C11H12orf43 CALR CALR3 CENPF CFDP1 CHMP2A CLGN CLIC1 DCTN1 DES DHRS2 DNASE1
DST EMD FAF1 FANCL GPX4 HTATIP2 IFI27 IST1 ITPR1 ITSN1 KPNB1 LBR LMNA LMNB2 LRRC59 MAJIN MAPK3 MNS1 MTA1 MX1 MX2 NAPEPLD NDC1 NELL1 NPC1
NUP107 NUP133 NUP153 NUP155 NUP188 NUP205 NUP210 NUP214 NUP35 NUP37 NUP43 NUP50 NUP54 NUP58 NUP62 NUP62CL NUP85 NUP88 NUP93 NUP98 NXF1 OIT3 PAFAH1B1 PARP1 PARP11
PGRMC2 PLA2G4A PRKCZ PRMT3 RAB40B RAC2 RAE1 RANGAP1 RBM15B RNF180 RNF43 ROGDI RTN4 S100A6 SEC13 SHISA5 SIGMAR1 SIRT1 SYNE1 SYNE3 SYNE4 TERB1 TERB2 TMEM170A TMEM43
TMPO TNKS TNKS2 TOR1AIP1 TPR UBXN4 VRK2 WDFY3 ZMPSTE24

Genes annotated directly: is active in, IBA (25):
- A0A1D5QK65
- A0A5F8A6J7
- BNIP3 (BCL2 interacting protein 3)
- C15H9orf78 (chromosome 15 C9orf78 homolog)
- CHMP4C (charged multivesicular body protein 4C)
- CHMP5 (charged multivesicular body protein 5)
- CHMP6 (charged multivesicular body protein 6)
- FAM156A (family with sequence similarity 156 member A)
- IPO11 (importin 11)
- IPO7 (importin 7)
- IPO8 (importin 8)
- IPO9 (importin 9)
- LMNTD1 (lamin tail domain containing 1)
- MGST2 (microsomal glutathione S-transferase 2)
- MGST3 (microsomal glutathione S-transferase 3)
- NEMP2 (nuclear envelope integral membrane protein 2)
- PARP8 (poly(ADP-ribose) polymerase family member 8)
- PKM (pyruvate kinase M1/2)
- SLC67A1 (solute carrier family 67 member 1)
- SPAG4 (sperm associated antigen 4)
- SUN3 (Sad1 and UNC84 domain containing 3)
- SUN5 (Sad1 and UNC84 domain containing 5)
- TOR2A (torsin family 2 member A)
- TOR3A (torsin family 3 member A)
- TOR4A (torsin family 4 member A)

Genes annotated directly: is active in, IBA | located in, IEA (13):
ALOX5, CHMP4B, CHMP7, LOC718510, LTC4S, MTMR8, NEMP1, PARP16, SUN1, SUN2, SYNE2, TMEM33, TNPO3

Genes annotated directly: located in, IEA | is active in, IBA (5):
BNIP3L, LEMD3, MTMR6, TOR1B, PLPP7

Further genes annotated to more specific terms (187):
HLCS OSBPL3 TNRC18 CLK1 LMNTD2 CCND2 PLCB1 CHMP2B IGF2R FAM111B ZNF354C STX1A TBC1D20 NLRP6 OSBPL7 BCL2L10 NXT2 SMAD1 TMC8 OSBPL8 HAX1 HPN MINDY3 PHF20 NPAP1
PTGES TMEM168 TM9SF1 GTF3C3 KASH5 IRAG2 RANBP3 TXLNG IMP3 CETN3 SEH1L BRIP1 RANBP1 ERBIN KPNA2 NAV3 TMEM53 NXT1 CASC3 TMEM38A RIF1 CCAR1 ARL6IP6 TMEM120A GUCY2F
MYORG WTAP GRK5 CEMIP ADRA1B TOR1A DNAJB12 SEPHS1 MRTFA EGFR SENP2 TFDP3 PLPP6 NUP160 TIGAR STYXL1 BCHE TM7SF2 NR4A1 PAK5 RNF13 GHRHR SUMO1 CENPV SPAST
MYO6 RBM15 RTEL1 SORT1 CHMP1B IL15RA DTL AK9 APP OSBPL6 RAN SMAD3 GUCY2D DNAJB2 SORL1 SCRN1 PCID2 TMEM147 CCND1 MCM3AP LOC712329 ERN1 UNC50 TAF3 MAD2L1BP
CHMP4A DHX37 CANX SDCBP ATP1B4 BCL2L1 NUTF2 TUBB RNF6 DISP3 RANBP17 NARF CEP192 PLRG1 CNEP1R1 SPATA46 DTX2 A0A5F8AN00 RETSAT FAM169A SETBP1 DNAJC1 ENY2 LOC716654 DHCR7
LRPPRC TMEM18 TRIM27 TMX4 EIF6 ANXA4 INPP4A CERS2 PTGDS MACO1 DMPK ZC3HC1 HUWE1 ZBED1 TET1 TMC6 SLC30A1 HABP4 GCH1 SUV39H1 RANBP3L SNUPN IPO5 PCNA CD2AP
PRICKLE1 CPTP PSEN1 CDK4 RNF220 ITPRIP SLC22A3 LYPLA1 ADRA1A TMEM97 XPO4 PTGS2 KLHDC2 RBMX2 POM121C XPOT GCHFR CLMN BOK SMOX FZR1 EPC1 LOC699789 CEPT1 TMEM120B
CHMP3 AMBP SLC25A33 TMEM201 BCL2 PSEN2 SLC75A1 XPO7 A0A1D5R818 PHF11 MYOF KDR

Identifier: GO:0005635
Parent terms: is a organelle envelope; part of nucleus; part of endomembrane system
Child terms with annotated genes: nuclear envelope lumen (9); nuclear pore (71); nuclear lamina (12); nuclear membrane (206); microtubule organizing center attachment site (12); nuclear membrane protein complex (12)
